GO term: deoxycytidine kinase activity
Species: Sus scrofa
Database: Gene Ontology annotations
Description: Catalysis of the reaction: NTP + deoxycytidine = NDP + CMP.
Identifier: GO:0004137
Parent terms: is a deoxynucleoside kinase activity
Aspect: molecular function
Evidence codes: IBA biological aspect of ancestor; IEA electronic annotation

Genes annotated directly (2):
- DGUOK (deoxyguanosine kinase): enables, IBA
- TK2 (thymidine kinase 2): enables, IEA; IBA
